Organism: Mus musculus
Source: miEAA, NPInter mature

microRNAs (11):
mmu-miR-15b-3p mmu-miR-294-3p mmu-miR-380-3p mmu-miR-434-3p mmu-miR-466l-3p mmu-miR-488-3p mmu-miR-674-3p mmu-miR-697 mmu-miR-703 mmu-miR-743a-3p mmu-miR-743b-3p

microRNA set: Lgr4
